Transcription factor: HIVEP1 (HIVEP zinc finger 1)
Species: Homo sapiens
Database: ChEA3 tissue library, all tissues
Content: genes co-expressed with the factor in samples of this tissue

Co-expressed genes (300):
REL, SMG1, KMT2C, AKAP13, CFLAR, HIVEP2, PRDM2, EP300, DMXL1, BACH1, CDK12, CRYBG1, TET3, SMG1P1, RREB1, CHD2, CYLD, MED13, MACF1, FNBP1, NFKB1, IKZF2, XRN1, ZBTB38, KMT2A,
ELK4, TRIP12, JMJD1C, UBR4, BIRC6, DDHD1, NFAT5, HERC1, AP000769.1, ZFYVE26, MYCBP2, BOD1L1, SMG1P3, CREBBP, USP34, KAT6A, KDM6B, ZNF267, NR3C1, VPS13C, SFT2D2, VPS13B, NFKB2, SPG11, HLA-DQA1,
RNF169, SIN3A, VPS13D, USF3, TRAF1, ZBED6, NFKBIZ, UTRN, STK4, ANKRD44, ATXN7, IRF4, USP24, ATP11B, TRAPPC10, TMEM131L, SLC12A6, TNFAIP3, ATAD2B, AFF4, KDM2A, SIPA1L1, GCSAM, KDM7A, MED13L,
PELI1, BLTP1, CIITA, NIN, HELB, NAP1L4P1, ATP9B, ERCC6, DICER1, PARP14, DOCK10, IQGAP1, MSL2, BLOC1S6, CYP4F30P, PRRC2C, MAML2, LIMD1, POLR2J3, POTEI, RNF213, EIF2AK3, SOD2, ZCCHC2, RIC1,
ITSN2, CD80, HAPSTR1, CEP350, POU5F1P5, IKZF3, MDM4, MTRNR2L6, FNDC3B, OGT, TET2, TCF20, MAP3K2, LRCH1, ITPR2, BCL2, RAPGEF2, AC013444.1, AFF1, KIAA1328, PCNX1, DUSP5, ANKLE2, TAB2, CYTH1,
RBM33, IRAK2, EPC1, ZNF264, SUSD6, CYTIP, DOCK2, SMCHD1, HECTD4, UBR5, ZNF587, SYNE2, KYNU, N4BP1, RPL23AP47, LRBA, ZC3H12A, NIPBL, ZBTB21, TRAF3, IL21R, SNX29, ASTL, AGO3, CLIP1,
WNK1, NR2C2, BHLHE40, AHR, MALT1, SP100, ATM, CYP4F62P, FAM241A, RANBP2, RPAP2, SP1, BAZ2A, SETD2, OTULIN, ROCK1, TAOK1, ZNF415P1, GOLGB1, GATAD2B, GPR15, TASOR2, HTT, NLRP5, MPV17L,
DENND4A, OTUD4, TENT4A, MCOLN2, PLAGL2, ARID1B, MTMR3, AGO2, KDM5A, SSH2, GRAPL, MGA, HUWE1, SIRAL2, PCSK7, PIK3R5, MAP3K1, CCDC125, RAPGEF6, ZNFX1, MBNL1, RALGAPA1, DDX6, AKAP17A, ZBTB37,
SMCR8, TBC1D27P, SPEN, DOCK8, FAM193A, PADI6, HELZ, KANSL1, BTG2, SCAF8, SMARCA2, MECP2, WAPL, ARID1A, HOOK3, DUSP2, LY75, RUNX3, PHF12, PPP1R16B, VCPIP1, PHC3, MTF1, TAF1, RESF1,
MBD5, GPR132, RP11-225N10.3, SGPP2, PCF11, RABGAP1L, IER5, RNF111, SAMSN1, SNRK, NPC1, LPP, LAX1, ZAR1L, USP15, RASEF, PIKFYVE, ZNF274, LYN, IFIH1, DMXL2, TMEM14EP, APOL6, LRRFIP1, DGKH,
ZP2, CHD1, ALMS1, RELCH, LRCH3, RP11-12A20.12, KRT18P57, TUBB8B, RNF19A, LNPEP, PLK3, RP11-437B10.1, SRCAP, CCDC6, NLRC5, MYSM1, CCDC88C, RASGRP3, NUP153, BRAF, TRIM56, FNBP4, LIPN, NSD1, ANKRD33B,
GPATCH2L, SYNE3, CLN5, TUBB8, BAZ1A, PIK3R6, SLAMF1, MARF1, EIF4E1B, MTRNR2L8, TACC1, ETV6, SETD1B, TIPARP, RFTN1, ATXN1, ZFAT, SMG1P7, DDX60L, WDR26, NLRP4, PIK3C2A, RICTOR, ZNF460, RELB
